Charcot-Marie-Tooth disease recessive intermediate A
Homo sapiens, GenCC gene-disease validity submissions

Identifier: MONDO:0012014

Genes (1):
- GDAP1 (ganglioside induced differentiation associated protein 1): strong (autosomal recessive, Labcorp Genetics (formerly Invitae)) PMID:606598 PMID:8268915; supportive (autosomal recessive, Orphanet) PMID:12499475 PMID:12566285; strong (autosomal recessive, PanelApp Australia) PMID:11743580 PMID:16172208
